# blepharophimosis, ptosis, and epicanthus inversus syndrome

Organism: Saccharomyces cerevisiae S288C
Source: Alliance of Genome Resources disease annotations
Evidence codes: IEA electronic annotation

A syndrome characterized by blepharophimosis, ptosis, epicanthus inversus, and telecanthus with (type I) or without (premature ovarian failure) that has material basis in heterozygous or rarely homozygous mutation in the FOXL2 gene on chromosome 3q22.3.

Associated genes (1):
- HCM1 (Hcm1p): implicated via orthology, IEA based on FOXL2 (Hsa), Foxl2 (Mmu)

Identifier: DOID:14778
Synonyms: blepharophimosis, ptosis, and epicanthus inversus; blepharophimosis-ptosis-epicanthus inversus syndrome; blepharophimosis syndrome; BPES
Parent terms: is a autosomal genetic disease; is a blepharophimosis; is a Duane retraction syndrome; is a Urogenital Abnormalities; is a Skin Abnormalities
